# helicase activity

Organism: Xenopus tropicalis
Source: Gene Ontology annotations
Aspect: molecular function
Evidence codes: IBA biological aspect of ancestor; IEA electronic annotation

Catalysis of the reaction: ATP + H2O = ADP + phosphate, to drive the unwinding of a DNA or RNA helix.

Genes annotated directly: enables, IEA (27):
brip1 ighmbp2 znfx1.2 rtel1 setx ddx21 ddx19b recql helz ascc3 mov10 dna2 XB5951253 wrn blm trank1 snrnp200 upf1 aqr mov10l1 mcm3 ddx11 recql5 zgrf1 znfx1
ercc2 helz2

Genes annotated directly: enables, IBA (12):
- dhx15 (DEAH-box helicase 15)
- dhx16 (DEAH-box helicase 16)
- dhx29 (DEAH-box helicase 29)
- dhx32 (DEAH-box helicase 32 (putative))
- dhx33 (DEAH-box helicase 33)
- dhx34 (DEAH-box helicase 34)
- dhx35 (DEAH-box helicase 35)
- dhx37 (DEAH-box helicase 37)
- dhx57 (DEAH-box helicase 57)
- dqx1 (DEAQ-box RNA dependent ATPase 1)
- tdrd9 (tudor domain containing 9)
- ythdc2 (YTH N6-methyladenosine RNA binding protein C2)

Further genes annotated to more specific terms (77):
- dhx58 (DEXH-box helicase 58)
- ddx25 (DEAD-box helicase 25)
- ddx5 (DEAD-box helicase 5)
- mcm6.2 (minichromosome maintenance complex component 6 gene 2)
- ddx46 (DEAD-box helicase 46)
- ddx39a (DEAD-box helicase 39A)
- ddx23 (DEAD-box helicase 23)
- ddx59 (DEAD-box helicase 59)
- mtrex (Mtr4 exosome RNA helicase)
- ddx20 (DEAD-box helicase 20)
- dhx8 (DEAH-box helicase 8)
- chtf18 (chromosome transmission fidelity factor 18)
- ercc6l (excision repair cross-complementation group 6 like)
- twnk (twinkle mtDNA helicase)
- ercc3 (excision repair cross-complementation group 3)
- ddx4 (DEAD-box helicase 4)
- fbh1 (F-box DNA helicase 1)
- mcm5 (minichromosome maintenance complex component 5)
- eif4a1 (eukaryotic translation initiation factor 4A1)
- atrx (ATRX chromatin remodeler)
- dhx9 (DEAH-box helicase 9)
- supv3l1 (Suv3 like RNA helicase)
- polq (polymerase (DNA directed), theta)
- ddx10 (DEAD-box helicase 10)
- ddx3x (DEAD-box helicase 3 X-linked)
- ddx42 (DEAD-box helicase 42)
- ddx41 (DEAD-box helicase 41)
- dhx40 (DEAH-box helicase 40)
- g3bp1 (GTPase activating protein (SH3 domain) binding protein 1)
- ddx43 (DEAD-box helicase 43)
- helq (helicase, POLQ like)
- hfm1 (HFM1, ATP-dependent DNA helicase homolog)
- ddx49 (DEAD-box helicase 49)
- ddx17 (DEAD-box helicase 17)
- ddx54 (DEAD-box helicase 54)
- ddx6 (DEAD-box helicase 6)
- wrnip1 (Werner helicase interacting protein 1)
- ddx27 (DEAD-box helicase 27)
- mcm4 (minichromosome maintenance complex component 4)
- skic2 (SKI2 subunit of superkiller complex)
- ddx39b (DEAD-box helicase 39B)
- ddx47 (DEAD-box helicase 47)
- mcm7 (minichromosome maintenance complex component 7)
- tdrd12 (tudor domain containing 12)
- ddx52 (DEAD-box helicase 52)
- mcm8 (minichromosome maintenance 8 homologous recombination repair factor)
- mcm2 (minichromosome maintenance complex component 2)
- rigi (RNA sensor RIG-I)
- dhx36 (DEAH-box helicase 36)
- xrcc6 (X-ray repair complementing defective repair in Chinese hamster cells 6)
- ddx18 (DEAD-box helicase 18)
- pif1 (PIF1 5'-to-3' DNA helicase)
- eif4a2 (eukaryotic translation initiation factor 4A2)
- ddx31 (DEAD-box helicase 31)
- smarcad1 (SNF2 related chromatin remodeling ATPase with DExD box 1)
- mcm6 (minichromosome maintenance complex component 6)
- eif4a3 (eukaryotic translation initiation factor 4A3, gene 1)
- dhx38 (DEAH-box helicase 38)
- LOC108645394 (ATP-dependent DNA helicase RecG-like)
- ddx24 (DEAD-box helicase 24)
- ddx51 (DEAD-box helicase 51)
- chd4 (chromodomain helicase DNA binding protein 4)
- ruvbl2 (RuvB like AAA ATPase 2)
- chd8 (chromodomain helicase DNA binding protein 8)
- xrcc5 (X-ray repair complementing defective repair in Chinese hamster cells 5)
- ifih1 (interferon induced, with helicase C domain 1)
- ddx56 (DEAD-box helicase 56)
- ruvbl1 (RuvB like AAA ATPase 1)
- ddx55 (DEAD-box helicase 55)
- fancm (FA complementation group M)
- recql4 (RecQ helicase-like 4)
- mcm9 (minichromosome maintenance 9 homologous recombination repair factor)
- helb (helicase (DNA) B)
- zmcm3 (Putative ortholog of dNA replication licensing factor MCM3)
- ddx1 (DEAD/H-box helicase 1)
- dhx30 (DEAH-box helicase 30)
- chd9 (chromodomain helicase DNA binding protein 9)

Identifier: GO:0004386
Synonyms: ATP-dependent helicase activity
Parent terms: is a nucleic acid conformation isomerase activity; is a catalytic activity, acting on a nucleic acid; is a ATP-dependent activity
Child terms with annotated genes: DNA helicase activity (51); RNA helicase activity (64); DNA/RNA helicase activity (3)
